# abnormal leukocyte migration

Organism: Mus musculus (genes given as human orthologs)
Source: Harmonizome dataset MPO Gene-Phenotype Associations
Set type: phenotype
Association: gene-phenotype associations from phenotyping studies of knockout mice
Measurement: association by various assays depending on phenotype

altered ability of blood leukocytes to move within or between different tissues and organs of the body by binding to high endothelial venules (HEV), then tethering and rolling along the luminal aspects of HEV (Mammalian Phenotype Ontology, MP_0003156)

Genes (123):
- ACTN4 (actinin alpha 4)
- ADAM17 (ADAM metallopeptidase domain 17)
- ADORA2B (adenosine A2b receptor)
- ANGPTL2 (angiopoietin like 2)
- AOC3 (amine oxidase copper containing 3)
- B4GALT1 (beta-1,4-galactosyltransferase 1)
- BMAL1 (basic helix-loop-helix ARNT like 1)
- CAPN1 (calpain 1)
- CCL13 (C-C motif chemokine ligand 13)
- CCR1 (C-C motif chemokine receptor 1)
- CCR10 (C-C motif chemokine receptor 10)
- CCR2 (C-C motif chemokine receptor 2)
- CCR5 (C-C motif chemokine receptor 5)
- CCR7 (C-C motif chemokine receptor 7)
- CD36 (CD36 molecule (CD36 blood group))
- CD40LG (CD40 ligand)
- CD44 (CD44 molecule (IN blood group))
- CDH5 (cadherin 5)
- CDKN1A (cyclin dependent kinase inhibitor 1A)
- CHST2 (carbohydrate sulfotransferase 2)
- CHST4 (carbohydrate sulfotransferase 4)
- CMKLR1 (chemerin chemokine-like receptor 1)
- CNN2 (calponin 2)
- CORO1A (coronin 1A)
- CSF1 (colony stimulating factor 1)
- CSF2 (colony stimulating factor 2)
- CTSC (cathepsin C)
- CTTN (cortactin)
- CX3CR1 (C-X3-C motif chemokine receptor 1)
- CXCL13 (C-X-C motif chemokine ligand 13)
- CXCR3 (C-X-C motif chemokine receptor 3)
- CXCR5 (C-X-C motif chemokine receptor 5)
- CYTIP (cytohesin 1 interacting protein)
- DIAPH1 (diaphanous related formin 1)
- DOCK2 (dedicator of cytokinesis 2)
- EDIL3 (EGF like and discoidin domains 3)
- ESAM (endothelial cell adhesion molecule)
- EVL (Enah/Vasp-like)
- F2RL1 (F2R like trypsin receptor 1)
- F3 (coagulation factor III, tissue factor)
- FAS (Fas cell surface death receptor)
- FCER2 (Fc epsilon receptor II)
- FLT1 (fms related receptor tyrosine kinase 1)
- FPR2 (formyl peptide receptor 2)
- FUT4 (fucosyltransferase 4)
- FUT7 (fucosyltransferase 7)
- FYB1 (FYN binding protein 1)
- GALNT1 (polypeptide N-acetylgalactosaminyltransferase 1)
- GCNT1 (glucosaminyl (N-acetyl) transferase 1)
- GLB1 (galactosidase beta 1)
- GNAI2 (G protein subunit alpha i2)
- GPR132 (G protein-coupled receptor 132)
- GPR34 (G protein-coupled receptor 34)
- GPSM3 (G protein signaling modulator 3)
- ICAM1 (intercellular adhesion molecule 1)
- IFNG (interferon gamma)
- IL4R (interleukin 4 receptor)
- INPP5D (inositol polyphosphate-5-phosphatase D)
- ITGA4 (integrin subunit alpha 4)
- ITGAL (integrin subunit alpha L)
- ITGAM (integrin subunit alpha M)
- ITGB2 (integrin subunit beta 2)
- ITGB3 (integrin subunit beta 3)
- ITGB7 (integrin subunit beta 7)
- JMJD6 (jumonji domain containing 6, arginine demethylase and lysine hydroxylase)
- LGALS3 (galectin 3)
- LILRB4 (leukocyte immunoglobulin like receptor B4)
- LITAF (lipopolysaccharide induced TNF factor)
- LSP1 (lymphocyte specific protein 1)
- LTB4R (leukotriene B4 receptor)
- MDK (midkine)
- MMP28 (matrix metallopeptidase 28)
- MMP7 (matrix metallopeptidase 7)
- MPZ (myelin protein zero)
- MYH9 (myosin heavy chain 9)
- MYO9B (myosin IXB)
- NEDD9 (neural precursor cell expressed, developmentally down-regulated 9)
- NFE2L2 (NFE2 like bZIP transcription factor 2)
- NINJ1 (ninjurin 1)
- NKX2-3 (NK2 homeobox 3)
- NLRP12 (NLR family pyrin domain containing 12)
- NOS1 (nitric oxide synthase 1)
- NOS3 (nitric oxide synthase 3)
- PARP1 (poly(ADP-ribose) polymerase 1)
- PIK3CG (phosphatidylinositol-4,5-bisphosphate 3-kinase catalytic subunit gamma)
- PILRA (paired immunoglobin like type 2 receptor alpha)
- PLAU (plasminogen activator, urokinase)
- PLEC (plectin)
- PON2 (paraoxonase 2)
- PPBP (pro-platelet basic protein)
- PTGES (prostaglandin E synthase)
- PTK2B (protein tyrosine kinase 2 beta)
- PTN (pleiotrophin)
- RAP1A (RAP1A, member of RAS oncogene family)
- RASSF5 (Ras association domain family member 5)
- REL (REL proto-oncogene, NF-kB subunit)
- ROCK1 (Rho associated coiled-coil containing protein kinase 1)
- S100A4 (S100 calcium binding protein A4)
- S100A9 (S100 calcium binding protein A9)
- S1PR1 (sphingosine-1-phosphate receptor 1)
- SELE (selectin E)
- SELL (selectin L)
- SELP (selectin P)
- SELPLG (selectin P ligand)
- SGPL1 (sphingosine-1-phosphate lyase 1)
- SH2D3C (SH2 domain containing 3C)
- SLC35C1 (solute carrier family 35 member C1)
- SPP1 (secreted phosphoprotein 1)
- ST3GAL4 (ST3 beta-galactoside alpha-2,3-sialyltransferase 4)
- ST3GAL6 (ST3 beta-galactoside alpha-2,3-sialyltransferase 6)
- STAT6 (signal transducer and activator of transcription 6)
- STK4 (serine/threonine kinase 4)
- TAX1BP1 (Tax1 binding protein 1)
- TBX21 (T-box transcription factor 21)
- THBD (thrombomodulin)
- TLR2 (toll like receptor 2)
- TLR4 (toll like receptor 4)
- TLR5 (toll like receptor 5)
- TLR9 (toll like receptor 9)
- TRAF3IP2 (TRAF3 interacting protein 2)
- TRPV2 (transient receptor potential cation channel subfamily V member 2)
- VDR (vitamin D receptor)
- VIM (vimentin)

Link: http://www.informatics.jax.org/searches/Phat.cgi?id=MP:0003156
